Organism: Homo sapiens
Source: Probes & Drugs

Targets (16):
- GABRA1 (gamma-aminobutyric acid type A receptor subunit alpha1): biochemical pActivity 8.85
- GABRA2 (gamma-aminobutyric acid type A receptor subunit alpha2): biochemical pActivity 8.85
- GABRA3 (gamma-aminobutyric acid type A receptor subunit alpha3): biochemical pActivity 7.64
- GABRA4 (gamma-aminobutyric acid type A receptor subunit alpha4): biochemical pActivity 8.85
- GABRA5 (gamma-aminobutyric acid type A receptor subunit alpha5): biochemical pActivity 8.85
- GABRA6 (gamma-aminobutyric acid type A receptor subunit alpha6): biochemical pActivity 8.85
- GABRB1 (gamma-aminobutyric acid type A receptor subunit beta1): biochemical pActivity 8.85
- GABRB2 (gamma-aminobutyric acid type A receptor subunit beta2): biochemical pActivity 8.85
- GABRB3 (gamma-aminobutyric acid type A receptor subunit beta3): biochemical pActivity 8.85
- GABRD (gamma-aminobutyric acid type A receptor subunit delta): biochemical pActivity 8.85
- GABRE (gamma-aminobutyric acid type A receptor subunit epsilon): biochemical pActivity 8.85
- GABRG1 (gamma-aminobutyric acid type A receptor subunit gamma1): biochemical pActivity 8.85
- GABRG2 (gamma-aminobutyric acid type A receptor subunit gamma2): biochemical pActivity 8.85
- GABRG3 (gamma-aminobutyric acid type A receptor subunit gamma3): biochemical pActivity 8.85
- GABRP (gamma-aminobutyric acid type A receptor subunit pi): biochemical pActivity 8.85
- GABRQ (gamma-aminobutyric acid type A receptor subunit theta): biochemical pActivity 8.85

Compound: NGD-96-3
